pyrimidine deoxyribonucleoside monophosphate biosynthetic process
Gallus gallus, Gene Ontology annotations

The chemical reactions and pathways resulting in the formation of pyrimidine deoxynucleoside monophosphate, a compound consisting of a pyrimidine base linked to a deoxyribose sugar esterified with phosphate on the sugar.

Identifier: GO:0009177
Synonyms: pyrimidine deoxyribonucleoside monophosphate anabolism; pyrimidine deoxyribonucleoside monophosphate biosynthesis; pyrimidine deoxyribonucleoside monophosphate formation; pyrimidine deoxyribonucleoside monophosphate synthesis
Parent terms: is a pyrimidine nucleoside monophosphate biosynthetic process; is a deoxyribonucleoside monophosphate biosynthetic process; is a pyrimidine deoxyribonucleoside monophosphate metabolic process
Child terms with annotated genes: dUMP biosynthetic process (1); dTMP biosynthetic process (6)
Aspect: biological process
Evidence codes: IEA electronic annotation

Genes annotated directly (1):
- DUT (deoxyuridine triphosphatase): involved in, IEA

Further genes annotated to more specific terms (5):
TK1, SHMT1, RRM2, RRM1, TYMS
